phosphatidylethanolamine biosynthetic process (GO:0006646)
Homo sapiens, miEAA, GO Annotations indirect mature

microRNAs (341):
hsa-let-7b-5p, hsa-let-7c-5p, hsa-miR-1-3p, hsa-miR-100-3p, hsa-miR-1178-5p, hsa-miR-1205, hsa-miR-1224-3p, hsa-miR-1233-5p, hsa-miR-1234-3p, hsa-miR-124-3p, hsa-miR-1245b-3p, hsa-miR-1249-5p, hsa-miR-1253, hsa-miR-1255a, hsa-miR-1255b-5p, hsa-miR-1257, hsa-miR-125a-3p, hsa-miR-125a-5p, hsa-miR-1260a, hsa-miR-1260b, hsa-miR-1273h-5p, hsa-miR-1276, hsa-miR-1279, hsa-miR-1286, hsa-miR-129-5p,
hsa-miR-1292-3p, hsa-miR-1292-5p, hsa-miR-1293, hsa-miR-130a-5p, hsa-miR-132-3p, hsa-miR-1321, hsa-miR-1324, hsa-miR-139-3p, hsa-miR-142-3p, hsa-miR-142-5p, hsa-miR-149-3p, hsa-miR-155-5p, hsa-miR-15a-5p, hsa-miR-15b-3p, hsa-miR-15b-5p, hsa-miR-16-5p, hsa-miR-1827, hsa-miR-183-5p, hsa-miR-185-3p, hsa-miR-186-5p, hsa-miR-188-3p, hsa-miR-191-5p, hsa-miR-1910-3p, hsa-miR-1911-3p, hsa-miR-1915-3p,
hsa-miR-195-5p, hsa-miR-1976, hsa-miR-199a-3p, hsa-miR-199a-5p, hsa-miR-199b-3p, hsa-miR-19a-3p, hsa-miR-19b-3p, hsa-miR-203a-3p, hsa-miR-205-3p, hsa-miR-205-5p, hsa-miR-21-5p, hsa-miR-2113, hsa-miR-218-5p, hsa-miR-219b-3p, hsa-miR-222-5p, hsa-miR-2278, hsa-miR-2355-5p, hsa-miR-23a-3p, hsa-miR-23b-3p, hsa-miR-23c, hsa-miR-2467-3p, hsa-miR-26a-5p, hsa-miR-27a-3p, hsa-miR-27b-3p, hsa-miR-299-3p,
hsa-miR-302a-3p, hsa-miR-302b-3p, hsa-miR-302c-3p, hsa-miR-302d-3p, hsa-miR-302e, hsa-miR-302f, hsa-miR-3065-5p, hsa-miR-30a-5p, hsa-miR-30b-3p, hsa-miR-30d-5p, hsa-miR-3117-5p, hsa-miR-3129-5p, hsa-miR-3130-3p, hsa-miR-3133, hsa-miR-3151-5p, hsa-miR-3156-3p, hsa-miR-3200-5p, hsa-miR-324-5p, hsa-miR-328-5p, hsa-miR-335-5p, hsa-miR-340-3p, hsa-miR-3606-3p, hsa-miR-3612, hsa-miR-3614-5p, hsa-miR-363-5p,
hsa-miR-3646, hsa-miR-3660, hsa-miR-3664-3p, hsa-miR-3689a-3p, hsa-miR-3689b-3p, hsa-miR-3689c, hsa-miR-369-3p, hsa-miR-372-3p, hsa-miR-373-3p, hsa-miR-374a-5p, hsa-miR-374b-5p, hsa-miR-377-5p, hsa-miR-378a-5p, hsa-miR-382-3p, hsa-miR-3929, hsa-miR-3934-3p, hsa-miR-3934-5p, hsa-miR-3937, hsa-miR-3960, hsa-miR-424-5p, hsa-miR-4257, hsa-miR-4267, hsa-miR-4269, hsa-miR-4271, hsa-miR-4282,
hsa-miR-4283, hsa-miR-4285, hsa-miR-4330, hsa-miR-4432, hsa-miR-4433a-3p, hsa-miR-4438, hsa-miR-4471, hsa-miR-4478, hsa-miR-4483, hsa-miR-4489, hsa-miR-4492, hsa-miR-4498, hsa-miR-4505, hsa-miR-4510, hsa-miR-451b, hsa-miR-4523, hsa-miR-4524a-5p, hsa-miR-4524b-5p, hsa-miR-4526, hsa-miR-4533, hsa-miR-4537, hsa-miR-455-3p, hsa-miR-4632-3p, hsa-miR-4639-5p, hsa-miR-4645-5p,
hsa-miR-4648, hsa-miR-4654, hsa-miR-4673, hsa-miR-4684-5p, hsa-miR-4695-3p, hsa-miR-4695-5p, hsa-miR-4696, hsa-miR-4707-3p, hsa-miR-4709-3p, hsa-miR-4711-5p, hsa-miR-4715-3p, hsa-miR-4722-5p, hsa-miR-4723-5p, hsa-miR-4725-3p, hsa-miR-4726-3p, hsa-miR-4728-5p, hsa-miR-4735-5p, hsa-miR-4739, hsa-miR-4742-5p, hsa-miR-4747-5p, hsa-miR-4756-5p, hsa-miR-4768-3p, hsa-miR-4769-5p, hsa-miR-4775, hsa-miR-4779,
hsa-miR-4786-5p, hsa-miR-4797-3p, hsa-miR-485-5p, hsa-miR-496, hsa-miR-497-5p, hsa-miR-499a-3p, hsa-miR-499b-3p, hsa-miR-5001-5p, hsa-miR-5004-5p, hsa-miR-5010-3p, hsa-miR-503-5p, hsa-miR-505-3p, hsa-miR-5089-5p, hsa-miR-5093, hsa-miR-510-5p, hsa-miR-512-5p, hsa-miR-513a-3p, hsa-miR-513a-5p, hsa-miR-513c-3p, hsa-miR-5187-3p, hsa-miR-5196-5p, hsa-miR-5197-3p, hsa-miR-519a-3p, hsa-miR-519b-3p, hsa-miR-519c-3p,
hsa-miR-520a-3p, hsa-miR-520b-3p, hsa-miR-520c-3p, hsa-miR-520d-3p, hsa-miR-520e-3p, hsa-miR-539-5p, hsa-miR-545-5p, hsa-miR-548a-5p, hsa-miR-548ab, hsa-miR-548ad-3p, hsa-miR-548ad-5p, hsa-miR-548ae-5p, hsa-miR-548ak, hsa-miR-548am-5p, hsa-miR-548ap-5p, hsa-miR-548aq-5p, hsa-miR-548ar-5p, hsa-miR-548as-5p, hsa-miR-548au-5p, hsa-miR-548av-5p, hsa-miR-548ay-5p, hsa-miR-548b-5p, hsa-miR-548bb-5p, hsa-miR-548c-5p, hsa-miR-548d-5p,
hsa-miR-548h-5p, hsa-miR-548i, hsa-miR-548j-5p, hsa-miR-548k, hsa-miR-548l, hsa-miR-548o-5p, hsa-miR-548w, hsa-miR-548y, hsa-miR-556-3p, hsa-miR-5581-3p, hsa-miR-5582-5p, hsa-miR-5589-3p, hsa-miR-559, hsa-miR-5590-3p, hsa-miR-5690, hsa-miR-5692b, hsa-miR-5692c, hsa-miR-5698, hsa-miR-5787, hsa-miR-579-3p, hsa-miR-580-3p, hsa-miR-582-3p, hsa-miR-590-3p, hsa-miR-6081, hsa-miR-6086,
hsa-miR-6127, hsa-miR-6129, hsa-miR-6130, hsa-miR-6133, hsa-miR-6134, hsa-miR-6165, hsa-miR-619-5p, hsa-miR-646, hsa-miR-6499-3p, hsa-miR-650, hsa-miR-6500-3p, hsa-miR-6501-3p, hsa-miR-6504-3p, hsa-miR-6506-5p, hsa-miR-6511a-5p, hsa-miR-6512-3p, hsa-miR-6515-5p, hsa-miR-6516-5p, hsa-miR-664b-3p, hsa-miR-665, hsa-miR-670-3p, hsa-miR-6715b-5p, hsa-miR-6719-3p, hsa-miR-6720-5p, hsa-miR-6729-3p,
hsa-miR-6730-3p, hsa-miR-6736-3p, hsa-miR-6742-3p, hsa-miR-6745, hsa-miR-6756-5p, hsa-miR-6758-5p, hsa-miR-6764-5p, hsa-miR-6766-5p, hsa-miR-6770-5p, hsa-miR-6771-3p, hsa-miR-6776-5p, hsa-miR-6778-5p, hsa-miR-6779-5p, hsa-miR-6780a-5p, hsa-miR-6780b-5p, hsa-miR-6783-5p, hsa-miR-6785-5p, hsa-miR-6789-3p, hsa-miR-6795-5p, hsa-miR-6797-5p, hsa-miR-6799-5p, hsa-miR-6808-5p, hsa-miR-6825-5p, hsa-miR-6826-5p, hsa-miR-6827-3p,
hsa-miR-6838-5p, hsa-miR-6840-3p, hsa-miR-6847-3p, hsa-miR-6849-3p, hsa-miR-6854-5p, hsa-miR-6856-5p, hsa-miR-6870-5p, hsa-miR-6872-3p, hsa-miR-6872-5p, hsa-miR-6883-5p, hsa-miR-6884-5p, hsa-miR-6885-5p, hsa-miR-6887-5p, hsa-miR-6893-5p, hsa-miR-6894-5p, hsa-miR-7-1-3p, hsa-miR-7-2-3p, hsa-miR-7106-5p, hsa-miR-7107-5p, hsa-miR-7108-3p, hsa-miR-7109-5p, hsa-miR-7111-5p, hsa-miR-7151-3p, hsa-miR-7154-3p, hsa-miR-7160-5p,
hsa-miR-7162-3p, hsa-miR-762, hsa-miR-764, hsa-miR-765, hsa-miR-7854-3p, hsa-miR-7977, hsa-miR-8054, hsa-miR-8059, hsa-miR-8072, hsa-miR-8080, hsa-miR-873-5p, hsa-miR-875-3p, hsa-miR-891b, hsa-miR-92a-2-5p, hsa-miR-936, hsa-miR-940
